PID_LYMPH_ANGIOGENESIS_PATHWAY
Rattus norvegicus, MSigDB C2, Enrichment Map gene sets

Note: members projected from human orthologs

Genes (24):
- Akt1 (AKT serine/threonine kinase 1)
- Col1a1 (collagen type I alpha 1 chain)
- Col1a2 (collagen type I alpha 2 chain)
- Creb1 (cAMP responsive element binding protein 1)
- Crk (CRK proto-oncogene, adaptor protein)
- Flt4 (Fms related receptor tyrosine kinase 4)
- Fn1 (fibronectin 1)
- Grb2 (growth factor receptor bound protein 2)
- Itga1 (integrin subunit alpha 1)
- Itga2 (integrin subunit alpha 2)
- Itga4 (integrin subunit alpha 4)
- Itga5 (integrin subunit alpha 5)
- Itgb1 (integrin subunit beta 1)
- Map2k4 (mitogen activated protein kinase kinase 4)
- Mapk1 (mitogen activated protein kinase 1)
- Mapk11 (mitogen-activated protein kinase 11)
- Mapk14 (mitogen activated protein kinase 14)
- Mapk3 (mitogen activated protein kinase 3)
- Pik3r1 (phosphoinositide-3-kinase regulatory subunit 1)
- Rps6ka1 (ribosomal protein S6 kinase A1)
- Shc1 (SHC adaptor protein 1)
- Sos1 (SOS Ras/Rac guanine nucleotide exchange factor 1)
- Vegfc (vascular endothelial growth factor C)
- Vegfd (vascular endothelial growth factor D)
